# FAT10 activating enzyme activity

Organism: Xenopus tropicalis
Source: Gene Ontology annotations
Aspect: molecular function
Evidence codes: IBA biological aspect of ancestor; IEA electronic annotation

Catalysis of the activation of the small ubiquitin-related modifier FAT10, through the formation of an ATP-dependent high-energy thiolester bond.

Genes annotated directly (1):
- uba6 (ubiquitin-like modifier activating enzyme 6): enables, IEA; IBA

Identifier: GO:0019780
Parent terms: is a ubiquitin-like modifier activating enzyme activity
